GO term: protein import into the intermembrane space via the disulfide relay system
Species: Macaca mulatta
Database: Gene Ontology annotations
Description: The import of small cysteine-containing proteins from the cytosol across the outer mitochondrial membrane via the TOM complex driven by oxidative folding.
Identifier: GO:0160203
Synonyms: MIA pathway; mitochondrial disulfide relay system; mitochondrial intermembrane space assembly pathway
Parent terms: is a protein import into mitochondrial intermembrane space
Aspect: biological process
Evidence codes: IBA biological aspect of ancestor; IEA electronic annotation

Genes annotated directly (2):
- AIFM1 (apoptosis inducing factor mitochondria associated 1): involved in, IBA; IEA
- GFER (growth factor, augmenter of liver regeneration): involved in, IEA
